Organism: Homo sapiens
Source: Human Phenotype Ontology gene annotations

Genes with this phenotype in their diseases (9):
- ARSL (arylsulfatase L): Brachytelephalangic chondrodysplasia punctata (ORPHA:79345, occasional)
- CHST14 (carbohydrate sulfotransferase 14): Musculocontractural Ehlers-Danlos syndrome (ORPHA:2953, frequent)
- DSE (dermatan sulfate epimerase): Musculocontractural Ehlers-Danlos syndrome (ORPHA:2953, frequent)
- FLNB (filamin B): Larsen syndrome (OMIM:150250); atelosteogenesis type III (OMIM:108721)
- GZF1 (GDNF inducible zinc finger protein 1): joint laxity, short stature, and myopia (OMIM:617662, 1/5)
- HSPG2 (heparan sulfate proteoglycan 2): Schwartz-Jampel syndrome type 1 (OMIM:255800, 1/3)
- RIPPLY2 (ripply transcriptional repressor 2): spondylocostal dysostosis 6, autosomal recessive (OMIM:616566, 1/2)
- SLC26A2 (solute carrier family 26 member 2): Atelosteogenesis type II (ORPHA:56304, occasional); atelosteogenesis type II (OMIM:256050); diastrophic dysplasia (OMIM:222600); 2 more
- SOX9 (SRY-box transcription factor 9): campomelic dysplasia (OMIM:114290, 1/1)

Phenotype: Cervical kyphosis
Exaggerated convexity of the cervical vertebral column, causing the cervical spine to bow outwards and take on a rounded appearance.
Identifier: HP:0002947
Synonyms: Rounded neck
Parent terms: is a Kyphosis; is a Abnormal cervical curvature
